Organism: Homo sapiens
Source: Harmonizome dataset GeneRIF Biological Term Annotations
Set type: biological term
Association: gene-biological term associations from literature-supported statements describing functions of genes
Measurement: association by literature curation

Genes (40):
- ADM (adrenomedullin)
- AKT1 (AKT serine/threonine kinase 1)
- ANXA1 (annexin A1)
- ANXA4 (annexin A4)
- AR (androgen receptor)
- ATF3 (activating transcription factor 3)
- BAX (BCL2 associated X, apoptosis regulator)
- BCL2 (BCL2 apoptosis regulator)
- CCND1 (cyclin D1)
- CD1D (CD1d molecule)
- CD44 (CD44 molecule (IN blood group))
- CD82 (CD82 molecule)
- CDKN1A (cyclin dependent kinase inhibitor 1A)
- CDKN2A (cyclin dependent kinase inhibitor 2A)
- CRP (C-reactive protein)
- EGFR (epidermal growth factor receptor)
- ERBB2 (erb-b2 receptor tyrosine kinase 2)
- ERBB3 (erb-b2 receptor tyrosine kinase 3)
- ERBB4 (erb-b2 receptor tyrosine kinase 4)
- ESR1 (estrogen receptor 1)
- FHIT (fragile histidine triad diadenosine triphosphatase)
- GATA3 (GATA binding protein 3)
- HRAS (HRas proto-oncogene, GTPase)
- KRAS (KRas proto-oncogene, GTPase)
- MDM2 (MDM2 proto-oncogene)
- MET (MET proto-oncogene, receptor tyrosine kinase)
- MKI67 (marker of proliferation Ki-67)
- MYC (MYC proto-oncogene, bHLH transcription factor)
- NOS3 (nitric oxide synthase 3)
- PIK3CA (phosphatidylinositol-4,5-bisphosphate 3-kinase catalytic subunit alpha)
- POSTN (periostin)
- PRKG1 (protein kinase cGMP-dependent 1)
- PTEN (phosphatase and tensin homolog)
- RASSF1 (Ras association domain family member 1)
- RB1 (RB transcriptional corepressor 1)
- TACR1 (tachykinin receptor 1)
- TERT (telomerase reverse transcriptase)
- THBS1 (thrombospondin 1)
- TP53 (tumor protein p53)
- UTS2 (urotensin 2)

Gene list: penile
